microRNA set: cellular response to morphine (GO:0071315)
Species: Homo sapiens
Database: miEAA, GO Annotations indirect mature

microRNAs (72):
- hsa-miR-6797-5p
- hsa-miR-6747-5p
- hsa-miR-96-5p
- hsa-miR-637
- hsa-miR-4739
- hsa-miR-4689
- hsa-miR-6785-5p
- hsa-miR-7111-5p
- hsa-miR-3144-5p
- hsa-miR-3652
- hsa-miR-6129
- hsa-miR-4430
- hsa-miR-5698
- hsa-miR-6130
- hsa-miR-6782-5p
- hsa-miR-609
- hsa-miR-3915
- hsa-miR-149-3p
- hsa-miR-6737-5p
- hsa-miR-122-5p
- hsa-miR-5191
- hsa-miR-6133
- hsa-miR-3191-3p
- hsa-miR-3202
- hsa-miR-491-5p
- hsa-miR-4510
- hsa-miR-6870-5p
- hsa-miR-4533
- hsa-miR-92a-2-5p
- hsa-miR-6812-5p
- hsa-miR-4667-5p
- hsa-miR-6825-5p
- hsa-miR-5004-5p
- hsa-miR-1249-5p
- hsa-miR-6858-5p
- hsa-miR-6819-5p
- hsa-miR-4450
- hsa-miR-6756-5p
- hsa-miR-6794-5p
- hsa-miR-6738-5p
- hsa-miR-1224-5p
- hsa-miR-6766-5p
- hsa-miR-1321
- hsa-miR-2355-5p
- hsa-miR-5194
- hsa-miR-1298-3p
- hsa-miR-4723-5p
- hsa-miR-4651
- hsa-miR-6127
- hsa-miR-4728-5p
- hsa-miR-4751
- hsa-miR-4716-3p
- hsa-miR-6883-5p
- hsa-miR-4652-5p
- hsa-miR-4700-5p
- hsa-miR-3928-3p
- hsa-miR-7155-5p
- hsa-miR-3179
- hsa-miR-4756-5p
- hsa-miR-608
- hsa-miR-6857-5p
- hsa-miR-342-5p
- hsa-miR-6876-5p
- hsa-miR-4476
- hsa-miR-8089
- hsa-miR-6742-5p
- hsa-miR-3936
- hsa-miR-1914-3p
- hsa-miR-6810-5p
- hsa-miR-7106-5p
- hsa-miR-766-5p
- hsa-miR-4664-5p
